# Wolman disease

Organism: Saccharomyces cerevisiae S288C
Source: Alliance of Genome Resources disease annotations
Evidence codes: IEA electronic annotation

A lysosomal acid lipase deficiency characterized by infantile onset of rapidly progressive accumulation of cholesteryl esters and triglycerides throughout the body, resulting in hepatosplenomegaly, severe malnutrition, jaundice, vomiting, diarrhea, steatorrhea. Death usually occurs within the first year of life.

Associated genes (1):
- TGL1 (sterol esterase): implicated via orthology, IEA based on LIPA (Hsa), Lipa (Mmu)

Identifier: DOID:14497
Synonyms: acid cholesteryl ester hydrolase deficiency, Wolman type; acid esterase deficiency; acid lipase deficiency; acute infantile lysosomal acid lipase deficiency; complete cholesterol ester hydrolase deficiency; complete lysosomal acid lipase deficiency
Parent terms: is a lysosomal acid lipase deficiency; is a Infant, Newborn, Diseases
